Gene set: PMC10037107-JEM 20221755 TableS6.docx-0-IL4-p D419G-STAT6 Targets In Jurkats 1 STAT6
Species: Homo sapiens
Database: Enrichr library Rummagene transcription factors
Study: PMC10037107
Set type: gene sets mined from supplementary tables of open-access papers
Resource: https://rummagene.com/

Genes (62):
ABCB10, ABCD3, ALDH1A2, ARID5B, ASB7, BCAT1, BMAL2, BMPR1A, CADM1, CASP3, CD2, CDC42BPA, CEP128, CEP85L, CEP97, CHD1, CNOT6L, CPPED1, CTDP1, DNAJC9, DOCK10, EPB41L5, ERLIN2, ETS2, FAM120A,
FAM20B, GRAP2, HHIP, IGF2R, IGFBP2, IKZF1, IRAG2, ITPR2, JUND, KCNK5, KCTD17, LRRC28, MPPED2, MYB, PAFAH2, PLEKHA2, PLEKHB2, PTGER4, RAB21, RB1, RFLNB, SEC11C, SLC37A3, SMARCA2, SMCO4,
ST8SIA4, TAF15, TBC1D4, TENT5C, TGFBR1, TMEM87B, TMX3, TNFAIP8, TWSG1, UGP2, WASF2, XPNPEP3
